Organism: Mus musculus
Source: miEAA, GO Annotations indirect mature

microRNAs (3):
- mmu-miR-124-3p
- mmu-miR-15a-5p
- mmu-miR-9-5p

microRNA set: DNA replication checkpoint signaling (GO:0000076)
